# cholestasis

Organism: Homo sapiens
Source: Harmonizome dataset GWASdb SNP-Phenotype Associations
Set type: phenotype
Association: gene-phenotype associations by manual GWAS curation
Measurement: genetic association by data aggregation from genome-wide association and other genetic association studies

Genes (44):
HBB, OR51F1, OR51B5, ABO, ATP2B4, CDH13, POMGNT2, ZNF804A, DDC, NR1I2, OR51E2, MAST2, DIS3L2, SLC24A3, PLXNA4, MTHFD1L, CNNM1, PLEKHA6, PRKN, FAM53B, CIAPIN1, MAML2, STON2, WWOX, MEIS1,
MTMR10, HNMT, POLR2C, TSHZ2, STAC, HNRNPUL1, OR13D1, CHST11, GABRG3, LRRTM4, LOC648987, RYR2, ZNF329, HIVEP3, OPCML, LOC400927, LINC01587, DCLK1, DEPTOR

Link: http://jjwanglab.org/gwasdb/gwasdb2/gwasdb2/go_trait/HP:0001396
